glutathione metabolic process
Nakaseomyces glabratus CBS 138, Gene Ontology annotations

The chemical reactions and pathways involving glutathione, the tripeptide glutamylcysteinylglycine, which acts as a coenzyme for some enzymes and as an antioxidant in the protection of sulfhydryl groups in enzymes and other proteins; it has a specific role in the reduction of hydrogen peroxide (H2O2) and oxidized ascorbate, and it participates in the gamma-glutamyl cycle.

Identifier: GO:0006749
Synonyms: glutathione metabolism
Parent terms: is a modified amino acid metabolic process; is a sulfur compound metabolic process
Child terms with annotated genes: glutathione biosynthetic process (2); glutathione catabolic process (1)
Aspect: biological process
Evidence codes: IEA electronic annotation

Genes annotated directly (1):
- GLO1 (lactoylglutathione lyase GLO1): acts upstream of or within, IEA

Further genes annotated to more specific terms (3):
DUG3, GSH1, GSH2
